Organism: Homo sapiens
Source: miEAA, GO Annotations indirect mature

microRNAs (5):
- hsa-miR-1226-3p
- hsa-miR-128-3p
- hsa-miR-137-3p
- hsa-miR-206
- hsa-miR-22-3p

microRNA set: female genitalia development (GO:0030540)
